central precocious puberty 2
Xenopus tropicalis, Alliance of Genome Resources disease annotations

A central precocious puberty that has material basis in heterozygous mutation on the paternal allele of the MKRN3 gene on chromosome 15q11.2.

Identifier: DOID:0112309
Synonyms: CPPB2; MKRN3-RELATED CONDITION; MKRN3-RELATED DISORDERS
Parent terms: is a autosomal dominant disease; is a central precocious puberty
Evidence codes: IEA electronic annotation

Associated genes (1):
- mkrn1 (makorin ring finger protein 1): implicated via orthology, IEA based on MKRN3 (Hsa), Mkrn3 (Mmu)
